# Third heart sound

Organism: Homo sapiens
Source: Human Phenotype Ontology gene annotations

The third heart sound (S3) is related to rapid filling in diastole. S3 can be a normal finding in children and adolescents but suggests heart failure in older patients.

Genes with this phenotype in their diseases (1):
- TLL1 (tolloid like 1): Atrial septal defect, ostium primum type (ORPHA:99106, frequent)

Identifier: HP:0031658
Synonyms: S3; Ventricular gallop
Parent terms: is a Gallop rhythm
